quinolinate biosynthetic process (GO:0019805)
Homo sapiens, miEAA, GO Annotations indirect mature

microRNAs (45):
hsa-miR-3919 hsa-miR-379-5p hsa-miR-4773 hsa-miR-5192 hsa-miR-6088 hsa-miR-3074-3p hsa-miR-4795-5p hsa-miR-1277-5p hsa-miR-6781-5p hsa-miR-3941 hsa-miR-128-2-5p hsa-miR-362-3p hsa-miR-4644 hsa-miR-5011-5p hsa-miR-2115-3p hsa-miR-146a-5p hsa-miR-589-5p hsa-miR-143-3p hsa-miR-197-5p hsa-miR-4789-3p hsa-miR-4787-5p hsa-miR-8485 hsa-miR-4781-5p hsa-miR-185-5p hsa-miR-4770
hsa-miR-128-1-5p hsa-miR-6835-5p hsa-miR-1252-5p hsa-miR-6770-5p hsa-miR-3529-5p hsa-miR-6721-5p hsa-miR-146b-5p hsa-miR-4306 hsa-miR-4789-5p hsa-miR-603 hsa-miR-499b-5p hsa-miR-7153-5p hsa-miR-190a-3p hsa-miR-744-5p hsa-miR-6502-3p hsa-miR-3132 hsa-miR-4722-5p hsa-miR-4494 hsa-miR-329-3p hsa-miR-361-5p
